Set: hsa-miR-3615
Species: Homo sapiens
Database: Harmonizome dataset MiRTarBase microRNA Targets
Link: http://mirtarbase.mbc.nctu.edu.tw/php/detail.php?mirtid=MIRT052849
Set type: microRNA
Association: target gene-microRNA associations from low-throughput or high-throughput microRNA targeting studies
Measurement: association by data aggregation

Genes (10):
- AIPL1 (AIP like 1 HSP90 co-chaperone)
- CCNDBP1 (cyclin D1 binding protein 1)
- CTC1 (CST telomere replication complex component 1)
- H1-5 (H1.5 linker histone, cluster member)
- NIPA2 (NIPA magnesium transporter 2)
- OPA3 (outer mitochondrial membrane lipid metabolism regulator OPA3)
- RPS8 (ribosomal protein S8)
- SPRY1 (sprouty RTK signaling antagonist 1)
- TRIT1 (tRNA isopentenyltransferase 1)
- VASP (vasodilator stimulated phosphoprotein)
